Set: MAP2K2
Species: Homo sapiens
Database: Harmonizome dataset MSigDB Cancer Gene Co-expression Modules
Description: mitogen-activated protein kinase kinase 2. The protein encoded by this gene is a dual specificity protein kinase that belongs to the MAP kinase kinase family. This kinase is known to play a critical role in mitogen growth factor signal transduction. It phosphorylates and thus activates MAPK1/ERK2 and MAPK2/ERK3. The activation of this kinase itself is dependent on the Ser/Thr phosphorylation by MAP kinase kinase kinases. Mutations in this gene cause cardiofaciocutaneous syndrome (CFC syndrome), a disease characterized by heart defects, mental retardation, and distinctive facial features similar to those found in Noonan syndrome. The inhibition or degradation of this kinase is also found to be involved in the pathogenesis of Yersinia and anthrax. A pseudogene, which is located on chromosome 7, has been identified for this gene. [provided by RefSeq, Jul 2008] (NCBI Entrez Gene Database, 5605)
Link: http://www.broadinstitute.org/gsea/msigdb/cards/MORF_MAP2K2
Set type: co-expressed gene
Association: gene-gene associations by co-expression of genes across collections of microarray samples
Measurement: gene expression by microarray or RNA-seq

Genes (131):
- AFG3L2 (AFG3 like matrix AAA peptidase subunit 2)
- AKR7A2 (aldo-keto reductase family 7 member A2)
- ANAPC5 (anaphase promoting complex subunit 5)
- AP2M1 (adaptor related protein complex 2 subunit mu 1)
- AP2S1 (adaptor related protein complex 2 subunit sigma 1)
- AP3D1 (adaptor related protein complex 3 subunit delta 1)
- AP3S1 (adaptor related protein complex 3 subunit sigma 1)
- ATP5F1D (ATP synthase F1 subunit delta)
- ATP5MC3 (ATP synthase membrane subunit c locus 3)
- ATP5PO (ATP synthase peripheral stalk subunit OSCP)
- ATP6AP1 (ATPase H+ transporting accessory protein 1)
- ATXN10 (ataxin 10)
- BANF1 (barrier to autointegration nuclear assembly factor 1)
- BCAP31 (B cell receptor associated protein 31)
- BUB3 (BUB3 mitotic checkpoint protein)
- CANX (calnexin)
- CAPZA1 (capping actin protein of muscle Z-line subunit alpha 1)
- CCT5 (chaperonin containing TCP1 subunit 5)
- CCT7 (chaperonin containing TCP1 subunit 7)
- COPE (coat protein complex I subunit epsilon)
- COPS5 (COP9 signalosome subunit 5)
- COX5B (cytochrome c oxidase subunit 5B)
- COX8A (cytochrome c oxidase subunit 8A)
- CS (citrate synthase)
- CSNK2B (casein kinase 2 beta)
- CTDNEP1 (CTD nuclear envelope phosphatase 1)
- CYC1 (cytochrome c1)
- CYCS (cytochrome c, somatic)
- DCTN2 (dynactin subunit 2)
- DDOST (dolichyl-diphosphooligosaccharide--protein glycosyltransferase non-catalytic subunit)
- DDX49 (DEAD-box helicase 49)
- DGKZ (diacylglycerol kinase zeta)
- DRG1 (developmentally regulated GTP binding protein 1)
- EIF3I (eukaryotic translation initiation factor 3 subunit I)
- EIF3K (eukaryotic translation initiation factor 3 subunit K)
- EIF4EBP2 (eukaryotic translation initiation factor 4E binding protein 2)
- ERP29 (endoplasmic reticulum protein 29)
- FAM120A (family with sequence similarity 120 member A)
- FIBP (FGF1 intracellular binding protein)
- GANAB (glucosidase II alpha subunit)
- GLB1 (galactosidase beta 1)
- GNB1 (G protein subunit beta 1)
- GNB2 (G protein subunit beta 2)
- GNG5 (G protein subunit gamma 5)
- GPAA1 (glycosylphosphatidylinositol anchor attachment 1)
- GPI (glucose-6-phosphate isomerase)
- GPX4 (glutathione peroxidase 4)
- H2AZ1 (H2A.Z variant histone 1)
- HADHA (hydroxyacyl-CoA dehydrogenase trifunctional multienzyme complex subunit alpha)
- HADHB (hydroxyacyl-CoA dehydrogenase trifunctional multienzyme complex subunit beta)
- HAX1 (HCLS1 associated protein X-1)
- HCCS (holocytochrome c synthase)
- HDAC2 (histone deacetylase 2)
- HNRNPAB (heterogeneous nuclear ribonucleoprotein A/B)
- HNRNPUL1 (heterogeneous nuclear ribonucleoprotein U like 1)
- IDH3B (isocitrate dehydrogenase (NAD(+)) 3 non-catalytic subunit beta)
- IDH3G (isocitrate dehydrogenase (NAD(+)) 3 non-catalytic subunit gamma)
- IFRD1 (interferon related developmental regulator 1)
- IMPDH1 (inosine monophosphate dehydrogenase 1)
- JTB (jumping translocation breakpoint)
- KARS1 (lysyl-tRNA synthetase 1)
- KHDRBS1 (KH RNA binding domain containing, signal transduction associated 1)
- LSM2 (LSM2 homolog, U6 small nuclear RNA and mRNA degradation associated)
- LSM4 (LSM4 homolog, U6 small nuclear RNA and mRNA degradation associated)
- LYPLA1 (lysophospholipase 1)
- MAP2K2 (mitogen-activated protein kinase kinase 2)
- MDH1 (malate dehydrogenase 1)
- MRPL9 (mitochondrial ribosomal protein L9)
- MRPS18B (mitochondrial ribosomal protein S18B)
- MTA1 (metastasis associated 1)
- MTCP1 (mature T cell proliferation 1)
- MTDH (metadherin)
- MYDGF (myeloid derived growth factor)
- NDUFC1 (NADH:ubiquinone oxidoreductase subunit C1)
- NDUFS3 (NADH:ubiquinone oxidoreductase core subunit S3)
- NDUFS5 (NADH:ubiquinone oxidoreductase subunit S5)
- NDUFV1 (NADH:ubiquinone oxidoreductase core subunit V1)
- NONO (non-POU domain containing octamer binding)
- NRDC (nardilysin convertase)
- NSDHL (NAD(P) dependent 3-beta-hydroxysteroid dehydrogenase NSDHL)
- NUP188 (nucleoporin 188)
- PARK7 (Parkinsonism associated deglycase)
- PCMT1 (protein-L-isoaspartate (D-aspartate) O-methyltransferase)
- PDHB (pyruvate dehydrogenase E1 subunit beta)
- POLR2I (RNA polymerase II subunit I)
- PPM1G (protein phosphatase, Mg2+/Mn2+ dependent 1G)
- PPP2R1A (protein phosphatase 2 scaffold subunit Aalpha)
- PPT1 (palmitoyl-protein thioesterase 1)
- PRDX3 (peroxiredoxin 3)
- PRPF31 (pre-mRNA processing factor 31)
- PSMB2 (proteasome 20S subunit beta 2)
- PSMB7 (proteasome 20S subunit beta 7)
- PSMD8 (proteasome 26S subunit, non-ATPase 8)
- PTDSS1 (phosphatidylserine synthase 1)
- PUF60 (poly(U) binding splicing factor 60)
- RAC1 (Rac family small GTPase 1)
- RAD23A (RAD23 nucleotide excision repair protein A)
- RANGAP1 (Ran GTPase activating protein 1)
- RHEB (Ras homolog, mTORC1 binding)
- RNPEP (arginyl aminopeptidase)
- RPN1 (ribophorin I)
- RUVBL2 (RuvB like AAA ATPase 2)
- SDHA (succinate dehydrogenase complex flavoprotein subunit A)
- SDHB (succinate dehydrogenase complex iron sulfur subunit B)
- SET (SET nuclear proto-oncogene)
- SF3B2 (splicing factor 3b subunit 2)
- SLC25A3 (solute carrier family 25 member 3)
- SLC3A2 (solute carrier family 3 member 2)
- SLC4A2 (solute carrier family 4 member 2)
- SNRNP200 (small nuclear ribonucleoprotein U5 subunit 200)
- SNRPA (small nuclear ribonucleoprotein polypeptide A)
- SNRPE (small nuclear ribonucleoprotein polypeptide E)
- SOD1 (superoxide dismutase 1)
- SRSF9 (serine and arginine rich splicing factor 9)
- SSBP1 (single stranded DNA binding protein 1)
- STARD7 (StAR related lipid transfer domain containing 7)
- TBL3 (transducin beta like 3)
- TCEA1 (transcription elongation factor A1)
- TMED9 (transmembrane p24 trafficking protein 9)
- TMEM147 (transmembrane protein 147)
- TRAPPC3 (trafficking protein particle complex subunit 3)
- TRIM28 (tripartite motif containing 28)
- TUFM (Tu translation elongation factor, mitochondrial)
- U2AF1 (U2 small nuclear RNA auxiliary factor 1)
- UBE2S (ubiquitin conjugating enzyme E2 S)
- VDAC2 (voltage dependent anion channel 2)
- VDAC3 (voltage dependent anion channel 3)
- VPS26A (VPS26 retromer complex component A)
- XPO7 (exportin 7)
- YWHAQ (tyrosine 3-monooxygenase/tryptophan 5-monooxygenase activation protein theta)
- ZNRD2 (zinc ribbon domain containing 2)
